Organism: Homo sapiens
Source: ChEA3, literature ChIP-seq library
Content: genes bound by the factor in one published ChIP-seq study

Putative targets (3099):
CELF4, ITGA6, OR11H6, PGM2, STK17A, GRB14, MIR183, LSM3, ARFGEF2, HSP90AB1, NDUFB4, USP46, STAT4, KRTAP10-12, CCDC9, UBALD1, PNN, LARP4, STRBP, MBL2, OR8S1, LPAR1, PLK2, HIBCH, HGSNAT,
GPC4, PA2G4, KLRG2, HAT1, YWHAZ, CLIP4, NME4, TRAPPC9, OSR2, CA8, FARSA, AZIN1, LINC00051, OTOAP1, TEX15, MIR1182, KBTBD11, PSMB6, TMEM132D, MYOM3, ETV1, CEACAM8, PYCR2, NIFK, SBNO1,
ANKRD20A8P, NRF1, ZNF607, ATG12, KCMF1, CAMK2D, KATNAL2, DIO3, ANKDD1A, TRIB1, GLT1D1, TCF7L2, CALR3, LRR1, SCYL3, RAP1GAP, PTHLH, PRKAA2, BBS10, COL6A3, NUP205, UBXN7, TXNDC17, MS4A6A, ACOXL,
MAPK8, PABPC4, CDCP2, UGT1A8, TAB3, NAA11, NFASC, LIMS1, GOLGA8DP, CEBPG, GALK2, MYT1L, KCTD8, CSTF2, MIR125B2, IDH3G, TENT4A, PTPRJ, ALK, RHOB, PJA1, TRAPPC1, SOAT1, SSTR4, TBX5,
BABAM2, SLCO1B1, LONRF1, SLC15A1, RNF175, DTWD2, PRR18, GNAL, PEX7, IFI27L1, CAPG, SERINC2, ZCCHC4, MCHR2, KLRB1, SQOR, SPC24, PPIAL4C, DENND3, DCHS2, CHRFAM7A, TENM2, SPATA13, MYADML, ALG13,
TEAD4, OSTN, PTK2B, EPHB6, GPR12, MOCS3, NEK7, PHF2, TUSC3, EPHA6, PRKD1, SH3PXD2B, WDR4, MDFI, ESRRG, EPB41L5, LEUTX, MIR320C2, CDH20, NOM1, SLC25A13, CARD8, TNFRSF10D, UBE3B, DYNC1I2,
PAPSS2, RGPD5, IRS4, LHFPL6, CYP7A1, MGMT, GOLGA6L6, ABHD6, GYPB, TBC1D1, DYNLRB2, MAP2K5, MIR222, CDH13, MED20, ARL5B, MC4R, GLYATL2, RAP2B, GRIK3, OTOP1, ZNF569, ALG10B, SLTM, NIPAL2,
SNORA72, MID1, SASH1, EXOC4, ANAPC1, NRXN3, MIR873, IGSF5, IL1R2, MOXD1, TTLL4, MAPRE2, SOX11, IGF2R, FBXL2, ARL4A, CHST12, SLC25A51P1, RLIM, PGRMC1, FH, CDH2, DBX2, YAF2, ZFAND6,
ARHGEF10L, HIGD1C, MIR1208, SCN8A, DCC, SLC6A15, CES5A, PECAM1, PRPS1, STS, CREB5, FSTL4, COX6C, KDM5B, SIPA1L3, PWWP2B, TEAD1, TMEM72, SPATS2L, PPP3CA, ASB8, NYX, GARIN6, AMELX, CXCR2,
KLK9, EN1, CDC42, SLC6A10P, TRIAP1, RPRM, PPP2R2D, PACSIN3, LNX2, SLC35B2, KLF17, MTCL1, GDF15, TRAF6, TAFA5, BHLHE41, MTUS1, KIAA0513, USH2A, PIK3CA, MCF2L, TXNDC9, CRISP3, CTDSPL2, ABCC1,
ATG4B, RIMS4, DIP2B, SLC25A35, DRAM1, MAU2, PCGF3, TJP1, HERC2P4, TMPRSS5, ST18, FHIP2A, CAPN8, DONSON, ZMYM2, TRAP1, SVIP, SOX2-OT, WFIKKN1, EPHB1, POLQ, PTCH1, FUNDC1, MIR23B, CTNND2,
FLRT1, HACL1, CD28, ZNF784, DIS3L, NPHP3-AS1, OGT, SIN3B, CCDC28A, CTNNA2, ACVR1, CAPZA1, MEGF10, MAGEA9, SRP72, NPFFR1, ZNF385B, AIMP1, NAF1, POLN, PCDH11X, PRRG4, PPP1R2, SHISA6, SIGLEC14,
DPY19L2P2, SLC28A3, FAM167A, PCSK5, XPR1, TMEM200A, LUZP2, CMPK2, IGF2BP1, SCUBE3, SOS1, SLC5A5, BOC, MIR563, RPS2P32, MRE11, RGN, IL33R, FNDC3B, ELAVL3, ALKAL2, NFXL1, IL22RA2, PSMG1, DIDO1,
RNU6ATAC, KCNK5, RRAGC, GDF1, KCNV1, GYPE, RUNDC3A, IL1R1, ACSS3, BMPR2, MAP3K20, POC1B, PJA2, HDDC2, SDK1, ANAPC4, NT5C1A, ATG4C, RAI2, GFRAL, MBD5, TNPO1, ADGRL3, SYT12, DACT2,
LAG3, OPRM1, MIR1228, KIF12, SLC9A8, LFNG, DEFB1, DEGS1, SCARNA3, THSD1, CBFA2T2, FAM153CP, SIM1, PPM1K, PRMT6, F11, SLC46A3, TREML5P, TPD52, RPL13P5, SAMD12, MUCL1, ZNF281, STK39, RRP7A,
DCAF12L2, CLCN4, KLHL13, LUZP4, DDX53, MBP, SLC6A3, GJA3, ZNF121, EBF4, BLK, ADPRHL1, RXRA, SMAD1, MBOAT1, NOP58, PAGE1, VTCN1, DHX40P1, ASB3, TMEM106B, GYPC, RBFOX1, IGFBP7, BFSP1,
POLD4, CDYL, ACAD10, TOR1B, RBMX, CD101, S100A11, TYW3, PARVG, CYP8B1, NRIP1, SOWAHB, CANT1, SOD2, GLUD2, CNKSR2, ZNF407, NRN1, NMD3, ADAM22, FAM8A1, RGS6, NRP1, CYRIA, KCNE5,
MS4A4A, EPN2, SPRY1, SNRPF, HOXA1, SPATA2, STIM2, SLC35F3, TGM3, ZMAT3, HSP90AB2P, CCDC66, ANXA2, PCAT4, SLC2A12, GALNT7, XPA, RBFOX3, PODXL, HPS3, LSM14A, SLC25A12, EPHA4, SRRM2, CPSF2,
IER3IP1, NUAK1, SALL1, A4GALT, RFC3, CLTA, EBF2, RCN1, COL6A4P2, AFF3, HEATR6, HNF1B, TP53I11, ATP8A1, VAX1, PPP1R2P1, RBSN, NECTIN3, MIR675, CFAP184, ASB17, LHX3, MIR504, CDC42EP3, DAG1,
FBXO4, ZNF239, TBPL2, RPS6KA3, BRAP, LIMS3, SLITRK1, ARHGAP11B, SACK1H, MIR455, RNF216, ST8SIA5, TLL1, KCNF1, CHRNA9, SLC16A14, SULF1, KAT6B, SH3BP2, SLITRK6, XPO6, UBE2H, FAM110B, RBM4, MRPS27,
ADAMTSL3, GHR, MIR573, AP3S1, SEC61A1, GADD45GIP1, GRM1, GOLGA2P5, LRATD2, MIR488, KLHL8, RNF144A, AASDH, ZFP64, ANGPTL4, NAT10, WDR5B, KIF16B, SALL3, WNK1, SHROOM2, SPANXN3, PDE11A, ITSN1, ABCB10,
HIPK2, SP100, GPR63, CDH5, STARD3NL, WDR13, CRTC3, GTF3C5, STK17B, RPL38, KCNA1, KIF20B, VRK2, TRAM1L1, B9D1, F9, ENO1, SUMF1, B4GALT1, TNFAIP3, PSMC4, FMO9P, MTX2, OMA1, FANCC,
EPS15, STXBP5L, GRM8, SLC36A2, SLAMF1, EFNB1, FES, TFF3, SMG6, CAMK1D, PFKP, KDM5A, NACA4P, MIR622, RUMY2, SNAPC3, KLK6, ZNF579, BCL6, TMEM156, SAMD4A, KHDRBS3, SOX3, STMP1, CLDN17,
PPARD, TRIM45, TMPRSS11F, CREB3, PLCB4, PCDH18, SSX6P, CNTRL, CHST4, PLSCR1, CETN1, FAR2, AGT, GNAQ, PELP1, PMAIP1, MIR2054, OSTM1, AGR2, SCRT1, MX2, EDN3, ACTRT1, ZNF609, SH3TC1,
SHH, HHIP, CEP350, STK10, SEC61B, RBM47, EIF4G3, CARD11, MYRIP, OSGIN1, BUD13, TPPP, VAV3, ZNRF3, NFATC2, ATXN7L1, PRSS58, APOD, RCN2, LMO1, BASP1, STARD4, NDST3, SP3, INTS4P1,
COLEC12, LMTK2, UNC5D, CXCR2P1, DRD5, BTG1, LRRC28, PHEX, GLCCI1, CLIC6, DKK2, PAQR8, HPSE2, BARX2, SLCO4A1, ANXA6, FAM47B, MAST4, AGAP4, MIR1246, ITM2C, LRRC4C, ADD2, ZDHHC7, IQSEC1,
MSLNL, ZCWPW2, NIPAL1, PDHB, ANKH, CT45A3, IQGAP3, ANO7, ADGRA1, ZNF322, MMGT1, CBLN2, MIR2114, PRKCE, WARS2, LINC00158, TMEM109, RNF215, HSDL1, RPS24, ZXDA, CLPTM1, THADA, MAGEC2, USP10,
SDHA, SPANXA2, ZFPM2, SDHAP3, PEX5, AGTPBP1, MIR2053, ATP2A2, HERC6, ZNF34, CDC42BPA, QDPR, GPHB5, CSK, CPLX1, SNORD56B, CUL9, ESD, KLHL20, CEBPB, SLC22A10, PRKX, VANGL1, UGGT1, BCOR,
TARDBP, GPX2, GCOM1, SLC4A3, SNX30, CDK15, COQ6, KLK5, ZBTB16, TP53TG1, ALCAM, INPP5D, OLIG2, MIR384, NGEF, MOCS2, SORT1, MYB, PTPRG, PIWIL1, SST, PITPNM3, KDM4C, ID2, RGS12,
RASA2, TIPARP, CDH18, SEMA6A, SLC6A1, SLC25A36, CDYL2, FBXO9, INPP4B, EIF5B, AMY1C, C1QTNF7, NUDT4, NCOA6, RCHY1, FAM76B, ECSCR, AFG3L2, SNX25, SFTA1P, KCNN2, STOML3, SNORD59B, GCN1, MS4A8,
XAGE5, RNF217-AS1, LARP6, SH2D4A, ZNF423, OSMR, LIPC, GFI1B, LDLRAD1, MEF2A, OPHN1, CWH43, MYO16, RELL1, TOX2, GC, INPP5F, CTBP2, RIC8B, TGFBR2, DEFB126, DLG1, DPYSL3, PEPD, MIR555,
GPR141, CCM2, ARAP2, UBR2, AMPD3, MAGEB18, CTNNBL1, QTRT1, RAD23B, RNASEH2B, AKAP8, FBXL12, MRPL21, AUTS2, PPP2R1B, SLC1A3, DNASE1, PARD3, BMP3, KCNAB1, BPIFA4P, ZNF573, CCDC27, ITGA9, TMC7,
AARSD1, FBXL18, DENND1A, YEATS4, MIR585, PNLIPRP1, RTL4, RS1, MACROD2, CMKLR1, PPARGC1A, MIR1976, STARD8, TMT1A, SNX19, ABCB9, MIR591, UBE2NL, ANGPTL2, SVEP1, NSD2, FAM149A, DPYSL2, ZHX2, RPL21,
RP2, REV1, SYCP1, HMGA2, FAF2, BRINP2, SBF2, CAPN13, GSN, RUNX1, KLHDC4, RERE, EIF3H, DEUP1, TRIM39, RNF34, SCAF11, IRF2BP2, PKIA, RYBP, ZNF283, MIR181A1, GAB1, SGK1, MBD2,
PGM5P2, CKS2, ATXN3, IRAK1BP1, SLITRK5, AVPR1A, ACTB, PTK2, NCEH1, GSR, PTPN18, ZC3H12B, ANGPTL5, S100PBP, VRK1, MIR661, DIRC1, CLASP1, SLC20A1, RPH3A, CALN1, PRAMEF19, HAS2, DCLK2, SCRN3,
IL15, TTL, PITX2, SEM1, DNAJA4, FGGY, E2F8, B4GALT5, PTCHD1, LIFR, CBR4, ATP10B, SKINT1L, GATA1, TGFBR3, TMEM63A, CADM2, LARGE1, GRHL2, NRBF2, STK31, EPB41, HGFAC, TMTC3, TRPC1,
PDSS2, WNT9B, SPACA1, EPGN, PTGIS, EMCN, MAGEA8, PWWP3B, C1QTNF9B, UBIAD1, SLC24A3, MAX, FCAR, SAMD13, SOX1, SNORA80B, CENPE, CXCL2, UCN3, CYSLTR2, PLAC1, TUBB7P, SLCO6A1, ORC6, IL1A,
LITAF, PRDM11, CAPN6, PSMG4, SPIC, ZNF678, TTF2, MYOM2, TRPC4, APOL3, CTNNA1, ARHGAP27, DCTD, CCIN, ZNF485, DLEU7, MIR129-2, GSDMD, EDN2, RAB2A, MFSD11, SLC38A8, ZNF19, SRPK3, BICD2,
TRPA1, FJX1, UQCRH, HNRNPLL, KIF21A, LARP4B, CCN2, PSPC1, DACH2, IL36A, GRIN2C, CRIPAK, RARS1, JADE1, CDCA2, BRMS1L, PABPC4L, RCOR3, TPRG1, PELI1, KIAA0040, CXCL12, TUBB2B, ZNF517, RGMA,
IQGAP1, MIR556, EMX2, KLF14, TIMM22, FKBP5, TMEM51, CCDC158, TMEM131L, PAPOLA, SPART, TNFSF9, LRP1, BTBD9, PDE8B, NPPC, SRSF6, PBX3, GRIK1, FBXW2, LRRK2, FGF3, TET3, ATP11A, TBX18,
KSR2, KCNIP4, UGT8, SLC25A31, NTF3, DDX11, TACR3, TSPAN33, NRXN1, NINL, GSG1L, EFHB, TCF12, RAP2A, CLPTM1L, BIRC7, SPHK1, GFRA2, KYNU, RCE1, KCNJ2, IL12RB2, UBE2MP1, EPYC, KITLG,
COL22A1, TSPYL5, NFIA, BCL2A1, SEC24B, FN1, CCDC14, ZC3HC1, TAS1R2, FMN2, TBCEL, SEMA5A, ATP7B, RIMBP2, SHOX2, ZNF204P, PDLIM3, MTERF4, MPP4, YWHAB, MIR651, ZBTB46, FBXO2, CFAP44, TEC,
SYNE2, MIA3, LAMA1, DNM1L, MS4A15, DDX18, MUSK, FBXO3, KIF5C, WNT10A, ARFGAP2, EPB41L1, LINC00052, SULT1C4, NHSL2, PSMF1, ZNF510, CSRNP2, SYT10, STXBP6, MAGEC1, FNBP1L, CYP2R1, ZZZ3, CLK4,
PSD3, DCP1B, CDH4, BSX, ZNF184, SACS, DMRTB1, SRPK2, CALM1, ROPN1, CTSB, GATB, PITPNA, TSPYL4, ROBO2, SLC22A3, CEP72, SEL1L3, FA2H, MAN1C1, PDC, ARHGAP20, ZNF275, ANKMY1, SPATA8,
FOXL1, FLT1, RTN1, CACNA1C, RASGEF1B, FAM47A, FSTL1, SLC6A17, FOXJ2, ARPC3, BICD1, STAB2, GPC5, A2ML1, FMNL3, MPDZ, COG2, RELN, MIR623, SRRM4, KCNE1, FSTL5, ETS1, BRD3, ADAMTS6,
TRIO, ARHGEF10, BACE1, GSE1, ZNF680, ESR1, PSG11, AACS, SNHG4, SRPRB, TP53TG3B, ADRA1A, DNER, ETS2, ERICH6, NPHP4, KLHL6, CNOT6, TLCD3A, DIO1, TMEM167A, DHCR7, RPSAP52, EVL, ATP11C,
SYT4, CLASP2, RFX3, LOXHD1, SLC6A6, CHST8, CHM, SHROOM3, LHX5, DOCK6, CAPZA2, MITF, CLEC3B, NSMCE4A, PRICKLE2, SPRED2, FBXO47, TMCO5A, DRC12, IL13RA2, EIF3B, MED17, ERC2, DOCK9, STAU2,
MAGEC3, TSTD2, UBE2J1, MTHFD2L, ABTB2, LAMB3, DOCK8, TNS1, PTPRD, RNASE12, TRIB2, SIL1, KCNN3, CD1D, SPATA19, KRABD4, KIAA0087, MYO5B, CPNE5, CRAMP1, SNED1, MATN1, CAT, RHOBTB3, KCNQ1OT1,
TEX13B, LPCAT4, KLF3-AS1, IFT88, ZCCHC7, ACTR2, GOT1, KLB, PROC, ACAA1, PLCB1, RFTN2, ITGB1BP1, IPCEF1, CHURC1, RBM25, ANKRD49, ALPP, DFFB, NPTX1, GLI2, SETBP1, UBE3C, LRP2BP, SILC1,
NBPF14, SLC6A2, TEKT5, ANKRD55, CAPN11, ZNF524, COQ8A, USP24, SEC16B, SERPINA7, ASCC3, SUPT20HL1, EML1, OPRK1, MIR1973, GOLGA8A, SLCO2B1, KLHL29, ADGRF1, GLRB, UBE2E2, NEO1, HIC2, OLFM1, FBXO6,
ASAH1, TRMT61B, RAB6A, DCT, ZIC3, SATB1, HSD11B1, TSSK1B, PPARG, SAMSN1, UBL3, ARHGAP21, MAGEB16, FNBP1, GXYLT2, MECP2, FGF14, HAAO, CEP192, THUMPD3, B3GNT7, ABCF1, MIR548I2, POFUT1, GOLGA6L1,
LNX1, RPTOR, CCDC91, GALNTL6, OSBPL9, SRMS, MIXL1, RASL10B, MYOZ1, FMR1-AS1, SPOCD1, EID2, NR3C2, KCNA5, PILRB, TJP2, KCTD12, SNORA26, MLLT3, GALNT15, ACTN1, FHDC1, TMSB4XP8, NUDT7, WDR25,
CDK14, EGFL6, SLC38A2, GOLPH3, OR11H4, TMEM219, ZNF462, TSPAN18, TMC3, DPY19L2, NMS, OR6X1, RND3, HTR3B, ANKRD33B, PRR3, LNPK, ARL4C, FBXO42, TUBA3C, FCHO1, KRT72, CAV1, RHOBTB2, CTDSPL,
MIR345, FAM133A, BPY2B, KCNIP1, DSPP, B4GALNT3, FHL2, PHYHD1, SENP1, ZNF236, RASEF, SEPSECS, RANBP10, LIMD1, SP9, TMC1, MIR1538, FGD2, COL4A5, TOR1AIP2, PRDM1, LLPH, CBX4, CPAP, ITGA11,
VPS13B, LGALS3BP, EEA1, FBXO16, VPS26A, BBS5, CD14, PGAP1, CLSTN2, LSM6, ABLIM2, DNAH10, UCHL1, ABRA, OR8B2, ATP2C1, RASGRP1, SERTAD2, ALG8, DCUN1D4, WSB1, DUSP5, GRK5, COL6A6, ATF1,
UBE3D, ANKRD10, CDKL5, FAM184A, OXSM, ZNF461, SNCA, LHFPL1, ATP6AP2, ITIH4, JARID2, INTS6L, EIF4EBP2, ELAVL4, B4GALT3, TAF1A, MN1, ACKR3, GUCY2D, VAMP3, ACTBL2, RARB, DIS3L2, AHRR, PMVK,
CSRNP3, PRAMEF14, BARHL2, FFAR3, KIRREL1, THNSL1, ELP3, KRT40, GNAS, UTRN, COBL, VEGFA, RAP1GAP2, PHF8, TFDP2, SLC10A6, HTRA3, IQGAP2, BDH1, ALOX5AP, CSNK2A3, HELQ, SNORD50B, CPXCR1, ACSS1,
RAD51B, ACMSD, IWS1, GK2, MAP3K1, F13A1, FBXO31, PHC2, DIAPH2, ZNF716, QKI, ST3GAL1, NUP210, CACNA2D3, YIPF6, MAML3, SH2B2, TRIM43B, UVSSA, NDUFA10, LINC00173, SLC47A1, COL9A3, PIP5K1A, SAXO2,
MROH5, BCAP31, POU4F2, SHTN1, COX7B2, RGS20, NOAZFP, TOP1P1, ZUP1, TCP11, SCOC, ROCK2, MUC1, AADAT, SOD3, TSPAN8, MAGI1, ARSL, CTPS2, CDH7, DTYMK, CTSL, TUBG1, SPAG16, ODF2L,
PLD6, SLC12A7, VPS13D, TTTY15, MON2, SLCO4C1, ADARB2-AS1, SLC9A6, SCG3, KBTBD8, LOXL4, FUBP1, EFNA2, LRRC37A2, MYO3B, ATRN, FAM181B, ITPR1, KANK2, TAF2, ACP6, HTR4, ATF2, PAPLN, SNORA70B,
TMEM181, FIGN, RBMS1, HOXD1, SPTY2D1, GRAMD2B, SYNDIG1, SRC, LONRF3, PCDH17, OPTC, ZP4, PALLD, GBX1, TGM5, COLEC10, FAM169A, ZNF595, RAB40C, GASK1A, KIF2B, HDLBP, PKDCC, RASGRP3, KMT2A,
ST6GALNAC3, NDRG1, HHLA2, ERP29, ADGRA3, RBM33, SYT2, ARHGEF37, LAMC1, LRIG1, OCRL, LGSN, LRBA, WDR11, CPM, ANAPC10, METTL15, LEKR1, TBL1X, MBIP, RIMS1, COL4A6, RYK, PDS5B, EGFL7,
CARMIL2, ACOX3, KCNE2, CCNQP1, DSCAM, PARM1, NWD1, SDK2, OTOF, GBP6, EPC2, ENPP7, TNS3, MIR221, IRF7, OR5V1, SLC41A3, SULF2, ATG4A, USP38, PDE3B, FBXO11, DLGAP2, KCNS2, GAB2,
CIB4, SAMD5, APBB2, CXCR4, ACTL7B, KLF4, SNRNP48, VEGFC, RAPGEF2, MS4A5, KDM7A, GOLGA5, LAPTM4A, CDH9, DLG3, ABCE1, RTL9, INHBA, FRMD1, TMEM164, CD38, MIR137, NALCN, LPIN1, CTNNBIP1,
DPF1, FLRT2, SESTD1, GALC, OR5AK2, APC, UNC13C, KCNRG, ACCSL, PARP12, KIF14, PREX1, FOXI1, MMADHC, SERGEF, TLE3, BMP6, BBS9, CENPW, GARIN2, SSX3, ESM1, TEX11, PLCL2, SLC44A2,
TLR9, MTA3, ATPSCKMT, PLEKHJ1, GPR52, PNMA1, TYW1, GNAO1, SPRY4, CCDC63, PSG7, AP3M2, GPRC5B, ELOB, KLRD1, AKAP14, HK2, ADAMTS3, ZNF525, OCIAD1, ZBTB47, DMTF1, HOPX, SYTL4, TANK,
DPH5, FABP2, MSLN, BMP15, SRD5A2, CHST11, FAM135A, SLC2A9, SP110, ANKRD20A4P, ADAMTSL1, ZNF630, ZNF267, TLE1, RAPGEF5, SIX1, ENC1, TRIM62, FAP, PTPN13, ZC3H14, MIR100, REXO1L2P, PXDN, RFPL4B,
ARL5C, PPP1R12B, SUN1, MAF, TRH, NPVF, METTL16, SDC1, TUBGCP3, SPATS1, ARID1B, CLIC5, CD99L2, GPR32, PSAPL1, SPATA16, TLR6, KDR, PLXNA2, TOX3, MRGPRG, IL20RB, ERC1, TXNL1, RBPMS,
ARSJ, IKZF1, GATA5, PRKAG3, FANCL, DEFB128, SENP7, NUF2, THOC1, EIPR1, NKX3-1, PKIG, PCDH7, SLC37A2, HSBP1, ABAT, SLC27A6, KLK4, ASAH2, TDRD6, XKR9, MEAK7, PPP2R3A, USP12, TMX3,
ACSL3, OR4D9, NUDT3, GSTZ1, FBXO36, JUN, PCED1B, BEND5, CDC5L, SLC7A3, SLAMF6, EHF, VOPP1, HAS2-AS1, MIR1275, USP49, FOSL2, HLA-L, PHF6, NOL10, IKBKB, RPSA2, POU3F1, PSMD7, FAT1,
NPBWR1, MAP4K3, BASP1-AS1, NMBR, NCAM1, SRD5A1P1, GAK, NEGR1, CH25H, COL21A1, MYLK, PHKB, MCC, ATXN3L, TMEM47, TPO, HSP90B3P, CITED2, GSTM3, RAI14, MAPK4, SLC39A1, DUSP1, ASCL4, AZIN2,
ZNF175, NDUFB1, MARCO, RASL11B, PPP2R5B, GREM2, B3GAT1, BCL7B, PLOD2, FHIT, PHKG2, PTPRN2, LINC01512, RNF144B, ST8SIA1, ERICH1, FZD8, TLK1, UFSP2, OPLAH, ZNF608, USP14, MTDH, MLYCD, HECW2,
MPHOSPH8, MRPS18C, TLN2, TTC39B, CFAP144P1, KLRA1P, NBEA, MLLT1, MAP3K2, CHRNA2, HECA, HTN3, SPINK2, TGIF2LX, SLC7A1, PPP2R5A, GAL, NUAK2, DIP2C, ETAA1, PCDH19, PREP, ATP6V1G3, GBA2, TBC1D14,
ELF1, ZBTB44, MICAL2, ECHDC2, MAL2, ANKRD50, LYPLAL1, TMEM59, FZD1, MGAT5B, MARCKS, MSX1, GSAP, MYSM1, DDX3X, FXYD2, MINAR1, SPATA31D1, DNAH8, TMEM170B, DDX60L, XAGE3, ADCY7, TMPRSS2, NELL2,
ARHGAP44, FXYD4, DDX1, COL12A1, MFF, PUS7, PCDH20, CTAGE1, ATXN7, PLGLB1, ANXA5, SNX29, GPR176, PAK3, SNORA55, RERG, AQP9, RPL22L1, PNMA2, DLC1, PRDM15, GPA33, CADM1, WDFY4, GAS7,
MUC6, MAN2A2, PDZRN3, SLC46A2, MINDY4, FAM47C, LECT2, SNORD96B, SARAF, SMOC2, SHISA2, RNF150, LHFPL7, PRICKLE3, NHLRC3, RFX8, TIMM8A, TNFRSF21, MPPE1, LRRFIP2, THAP12, LRRTM4, LMBRD1, FOXF2, WASF3,
SMAP1, LRP12, PIK3CG, LRRC1, SF3A3, SLC10A2, CCDC25, EDEM1, CDK8, SCARNA5, FERD3L, DUSP22, ACAP2, FAM185A, KLHL36, NOL11, OTOL1, TTC23L, SUCLG2, TNNI3K, DAAM1, CEP44, F7, ASXL2, FAM13A,
RREB1, CCT8L2, CETN3, VAT1L, ROCK1, TIAM2, TMPRSS4, NTNG1, SPRY2, BCL2L14, SUGP1, VPS16, DCAF12L1, NAP1L1, REN, ACTG2, TMEM177, MFHAS1, MIR877, KBTBD12, TLCD5, SUCLA2, RNF168, SLC4A7, NHLH2,
C1QTNF3, GPAM, MID1IP1, PLEKHG4B, STING1, PLEKHO2, PSORS1C2, MRPL10, HS3ST5, TC2N, TP53INP2, GYS2, MT3, GLIS3, CCDC61, DNAJC3, ESRG, CHRAC1, BLTP3B, GIMAP6, RALA, SEC14L3, LINC-PINT, MOB3B, FBXW7,
SYK, ABCA12, PXN, MIR421, HNMT, HYKK, MEIS2, ATF7IP2, ZDHHC20, LMO2, ICMT, CAND1, MAP2, TOM1L2, MAGEB2, CEP89, SLIT2, ACSBG2, TRAF3IP3, LATS2, MNX1, LHX1, TMEM59L, ATP6V1E2, NUS1,
LCE4A, WDR75, MGAT5, MCFD2, GRB10, TNMD, SOX9, LEFTY2, SORBS2, ANKRD46, LSM4, RNY4, EXT1, MSN, LHFPL4, TRIP4, CDC7, LRRTM1, ESPNL, IRS2, CRYBG1, PPBPP2, ESR2, PABIR3, NKAIN2,
ZFP42, DIRC3, ISG20, ENOX2, IRS1, CAMKK2, STXBP3, CRY1, LYPD6, SLC1A5, SLC15A4, NOTCH3, FGD4, MAT2B, PKHD1, KCNH1, STAP2, NDUFS5, HAR1B, WDR5, SLC38A1, RPL23AP53, STK3, GALNT17, HMX1,
FZD9, SPARC, OGFOD2, KLK10, TMEM45B, ASB1, N4BP1, FOXD4L1, ACO1, CPQ, SIRAL1, PASD1, EGFR, GLYATL1, SLITRK4, VPS8, APEX2, ELOA, WNT4, F3, BOD1L2, PYDC2, LRIG3, RALGAPA2, SYCP2,
OSBPL7, FAM9B, NDST4, IGF1R, SEMA3E, TTC27, PDE9A, TPTE2, PPFIBP2, TNFSF15, DNAJB4, LRP8, GEN1, CCNI, ARFGAP3, LTV1, TSHB, LGALS14, ZNF618, UTP23, RPA3, ARL9, CACNA2D2, TRAT1, TOM1L1,
GUCY1A2, PPP3CC, CDKN2C, G2E3, H3-5, TSPAN9, CWC22, SLC25A29, SPIN4, ZNF880, EPHA5, LGALS13, CCSER2, MIR153-2, NEFL, ANGPTL3, TFCP2, GFOD3P, RGS4, SEMA3F, SBNO2, GABRA5, ZNF469, SPATA17, SDS,
DTL, ZC3H11A, TCERG1L, POLRMT, HUS1B, CHRNB4, TFAP2C, MRPL46, ARRDC5, ORM1, PPIA, HDAC9, ZNF704, PGBD5, SUDS3, L3MBTL4, DSCR4, SOX14, GOLGA6B, PAH, ACSM3, ZNF143, PCDH10, ZNF420, NDUFA12,
MAN2B2, TMEM202, ALDH2, MATCAP2, METTL21A, ARSB, MAP3K7, PPM1H, FAM184B, CYTH3, CNKSR3, SLC22A2, GLI3, MUCL3, ENDOG, GPC6, ADGRF5, FOXF1, NLRP11, SHB, SIN3A, PCMTD1, CLEC7A, PGRMC2, ELF2,
XRN1, SPIN1, STN1, FZD10, DEFB116, PI15, ST8SIA2, STMN2, DPH6, EDA, PCLO, SLCO5A1, RAP1GDS1, TTPAL, NFAM1, MIR326, CSNK1A1L, NCF1B, ANGPTL1, CEBPD, CENPC, NPTX2, GRB2, HS3ST3A1, TNFRSF10B,
NT5C1B, SNAR-I, KDM8, PCNX2, DDX27, ATOH8, SCNN1G, ANKRD26P1, ENPP4, MEX3B, DTNA, LANCL3, CRISPLD1, SNX7, SLC39A10, REP15, UBE2U, KMT5B, TSTD1, BTBD2, ESYT2, FBXO15, UBE2E1, CACNA1E, ANK2,
TNFSF14, PRKCQ, RAB7A, TXLNB, CDRT7, SHROOM4, INSR, RASGEF1A, B3GALT1, SH3BP4, MAD2L1, KLHDC7A, BOD1L1, DNAI3, NYAP2, DLK1, WDR48, IRF8, RNF113B, OSBPL5, OPN5, GREB1L, INPP4A, KRTAP20-3, SULT1C3,
TENM1, MAP9, UNC5A, ATP5MC3, DNASE2, CCNG2, ENTREP2, MUC5B, MIR320D2, INSYN2B, SPAG17, RAB11A, AIPL1, MTX3, DGKK, VCAN, PAG1, YTHDF3, LAMA4, OTOS, CETN4P, POGK, EIF4E, TPCN2, DCAF4L2,
KCNK10, ZNF516, CORO2B, SOCS6, DNASE1L3, ATIC, EEF1AKMT2, PRSS12, GATA6, STAC3, GPR148, TBK1, OPRD1, RSPO4, CTTN, SLC14A1, NBPF3, KIF4A, RGS18, GABRQ, MUC4, GAR1, TBX3, ZNF787, TMEM163,
SRGAP3, CPEB3, OCA2, MTUS2, POU5F1B, RIN2, YTHDC2, FAT3, PPP1R2C, TFDP3, CRACR2A, TAF8, ZNF148, MTSS1, ABCA4, FOXD1, WDR7, ATP10D, APOH, P3H2, GABRG3, NAB1, ASAP1, DTNBP1, NPAS3,
SERPINA12, RAB20, UNC93B1, ACBD6, AMFR, LOXL1, CNTNAP4, RXRG, MANF, DSCAML1, RAB3IP, SERPINA1, CLIC4, RNF2, MIR1203, WDR44, GPHRB, TNRC18, VSIG10, CBLB, DGKH, OSBPL10, SOX6, CRYGN, MCM3,
VIPR1, TSC22D2, LCORL, LOXL2, CARD6, BTBD3, EVC2, ABCA1, FRG1, ARHGEF3, PSCA, SOX8, SCARNA9L, TOX, BTD, GFRA1, DOCK5, LILRP2, NT5M, LRFN5, INHBB, HMHB1, CNOT6L, GATA3, TECRL,
DAP, ADAM23, CLN8, INO80D, MIR448, SPSB1, HAO1, GJB5, FBXO28, LILRB1, ANKS1B, ATAD2B, KMT2B, SF3A1, GATA2, PARD3B, CDHR3, CPXM2, GFM1, CTSC, ZAP70, TCF7L1, IFNGR1, DIAPH3, ARHGAP6,
FGF9, CYP27C1, LRRFIP1, OPTN, CLC, PWRN2, TTTY23, FBXO34, GPR82, NEK1, CLDN23, FAM107B, ADAM29, INTS10, NECTIN1, KCNS3, USP31, SRSF10, MND1, A2M, ABCG1, SPON2, ANO1, COL5A2, ZNF707,
DCLK1, CYB5D2, GABRA4, GRM5, VPS13C, FAM27E5, CCT6B, TLE4, TBC1D22B, CHRDL1, RAB9BP1, AFF2, TNP1, RDH14, NDUFS4, TAOK3, SORCS3, PRSS16, LRRC3B, ALOX12P2, PKNOX1, POLR3H, CAMSAP3, SARS2, CLMN,
FBXO38, TBC1D8B, MIAT, ZDHHC8BP, GALNT14, SORBS1, SH2D4B, TRIL, GMDS, DUSP6, SSH2, CELSR1, HPSE, FLT3, ERGIC1, NDUFA5, SCAMP1, MTM1, GRPR, ZNF518B, ROR1, SPINK14, FCSK, KIF4B, PIAS1,
CTNNB1, TMIGD2, SNORA59A, REG3G, ZNF703, KCNK16, FADD, DGKG, NUDT10, TSGA10, SOX4, FRMPD2B, RAPGEF4, AMBP, RAP2C, BAZ1B, AWAT2, TNFRSF10A, FGFRL1, LSM7, NHS, MIR26A1, EPB41L4B, GLOD5, RCVRN,
RBM24, CYP2J2, DIRAS2, EPHX2, PRR5L, LMBR1L, GALR1, BMP4, HS6ST1, ATOH1, CD93, KLF2, HSD3B1, MCTP2, PREX2, DDB1, IYD, RPN1, SLC35F1, SBK2, GGTLC1, IRX1, DCAF8L1, CIBAR2, SNORA84,
EXOC5, CMIP, MDM4, PRDM10, DUSP10, ZNF277, RPA4, KCNIP4-IT1, GRAMD4, SLC5A7, SKOR1, GOLGA6L9, TRPS1, AKAP9, PAPSS1, TWIST2, LAMA2, ATP8A2, OSR1, CRIPTO3, BNIP3, FEM1B, SERHL, MIR211, HLA-E,
KIF3A, WNT3, CD83, HAUS3, SNTG2, MRPS35, ADGRL2, GTF2H1, PLEKHH3, GPD2, GGTA1P, NLRP4, POMC, CPEB2, SFPQ, ZWINT, EXOC6B, NUDCD3, SRI, PRSS53, SIK3, HIVEP2, PTBP2, TFAP2B, CALB2,
ARHGEF9, ZC3H12A, EFR3A, ALDH8A1, ZC3H18, FER1L6, FOXE1, LRRC27, PRKCD, CNN3, IFNAR1, CYTH1, KIT, CMAS, CCNJ, COX10, NKD2, TEX13A, GBP5, RCOR2, DPP10, PABPC1P2, ANOS1, GNAI1, SERPINE2,
HOXD3, SEZ6L, MIR920, GRIP2, ZC3H3, RSF1, HRH2, ELFN1, CYP4A22, CNTNAP5, DNAH17, SLC9A5, ERI1, BTRC, MYH10, ZNRF4, NOTCH4, TRIM42, RAMP3, FAM53A, PTPRK, LDLRAD2, CASZ1, NAALADL2, ANKRD30B,
RFXAP, G0S2, WDR27, CLCN3, KCNT1, TLR3, ORMDL3, INPP5A, MKRN9P, IQSEC2, HHIPL1, BORCS5, UTP4, ASTN1, PSEN2, ID2B, GPAT3, TAC1, FAM157A, KCTD19, TSPAN1, HSF2BP, IVNS1ABP, PLPP3, ANAPC5,
UST, MKRN3, LRRC40, RAB24, WWOX, CEP135, FOXD2, ZBTB9, CA5A, DNAJC1, HCG22, MARVELD3, CNPY1, CCDC148, ABCC8, GPR101, PPP1R26, ASB18, ARHGEF18, DHX15, TTC24, PCID2, DEFA4, FGF12, JAG1,
FAM20C, PPOX, CUL2, FAM169BP, MOG, IRF4, CHD9, SRGAP1, MIR1243, SH3BGRL, ADAM7, RAMP1, FAM110A, ZCCHC14, ADPGK, ENPEP, THBS2, ZBTB18, MATN3, HNRNPD, DMRTA1, EBF1, PRSS3, GRHL1, ADI1,
NDST1, ZNF644, NFIB, ETNPPL, RFX6, IVD, TCHHL1, PCNP, AFAP1, PRICKLE1, CRISP1, PCTP, LZTS1, SERPINA5, USP36, ZNF282, NOSTRIN, WNT5A, DCSTAMP, FGF18, SSC5D, BAG3, TRPC5, RNF141, GPR20,
SPRY3, ADAMTSL2, CBLN4, E2F6, SORCS2, ARHGAP26, SERP2, MIR1289-2, ACSL6, RPL21P44, ITIH6, STAM2, CHRM3, CNGA3, UFM1, LNPEP, ATXN1, DRD1, DLG2, SLC7A13, ASXL3, STAC2, PHACTR1, KRTAP5-5, CDH11,
TMED10P1, SLC12A2-DT, SNORD66, SPATA18, SNX14, NTRK2, SPATA6, HK3, DPYSL5, IL20RA, OR4X1, ZNF251, PRSS41, KIAA1210, MST1L, SESN3, ZNF766, HDHD2, TRERF1, SCMH1, CSNK1E, NOC3L, SLIT3, MIR595, ABCB5,
FYN, MNAT1, P2RY1, UBE2V2, PTH2R, MAOA, GRID2, ADRA2C, LMO7, NKX6-2, TMEM63B, GRIP1, DMXL1, UBE2DNL, FAM156A, LARS2, ZXDB, TRIM33, LCLAT1, MED13L, FDX1, STXBP5, PECR, FOCAD, ITPK1,
ANK3, HTR1F, LRP1B, MRPS9, IL37, HACE1, TMEM154, DST, LONRF2, TNRC6B, MIR532, PAF1, MAP7D2, SLC25A21, NCALD, APCDD1, PGPEP1, AGO1, TSGA13, ANKRD6, ABCD3, DELE1, PLD5, NR2F1-AS1, SLC30A2,
CSF2, LRP6, ROBO1, RTL6, SYT13, DAPK1, OR10C1, HTR2C, GORAB, INSIG2, TRIP13, MRM2, MAGEF1, PLAC8L1, PHC1, CHD2, EPAS1, AEBP2, CMTR1, GUCY2F, EXOC8, TRAM1, PIEZO2, CATSPER2, TP53BP2,
GEMIN4, KIF26A, RRN3P2, MYO18B, NUP58, LPCAT1, GLRX3, HCCAT5, MPHOSPH9, GSTA4, MKX, PRKCB, MIR491, PENK, WWC3, CSMD1, WDR72, RBM45, ADARB2, REG1A, MIR744, MIR548B, SPG21, LPP, CCDC54,
RPS26P11, TBXAS1, BRINP3, GOLPH3L, NXN, OXGR1, SYNE1, SFRP2, CYP1B1, NNAT, LAMC2, MFAP3, ADCK1, GRIA3, SOD1, BANP, PCOLCE2, FAAH2, ERAL1, UBXN2B, IBSP, AGBL1, TBX15, IL1RAPL2, RAB27A,
CDK20, SALL4, DLG5, CCL24, ATXN1L, IRX4, OR7A17, GBE1, CD9, SLC1A1, SLC11A2, SGCG, ATP5PO, ADRB1, POU4F1, MGAT4C, TRIM22, MOCS1, EDNRA, KRTAP5-4, NR3C1, WFDC21P, MTHFD1L, PAX3, SLC14A2,
IFT52, ZMYM4, EFNA5, FOXN1, MACF1, PTPN1, SUPT20HL2, IL36RN, ITLN2, MIR218-2, CLIC2, PPP1R7, HEATR5A, HELT, CAMSAP1, NDC1, ITGB1, MAD1L1, MBNL1-AS1, CLXN, SRBD1, WDR1, ZBTB20, ALLC, LRIG2,
NUDT11, KLF7, TMEM18, HULC, ARHGEF12, MYCN, MIR548H3, COL28A1, SLC25A26, FUNDC2P2, ATF7IP, TLL2, MRGPRX1, SVOPL, ADGRD1, OR8D2, COMMD9, PCLAF, ZNF883, ZFP92, SIGMAR1, RIPK2, PDE6B, DYSF, SFXN2,
COQ7, NSG1, SRFBP1, COL25A1, SCARA3, TRAM2, LINC00293, TRIML1, TMEM169, MAGED1, NXPH2, SCLT1, ACBD3, DUSP28, RXFP1, S100A9, TXNDC5, EHD1, RAN, SMARCA1, AGPAT5, MIR1469, SETMAR, NWD2, ZNF804A,
SEMG1, PIGY, ISX, ARHGAP42, PDP1, CLVS1, EEF1D, RIT2, FGG, TFCP2L1, IGSF9B, SLC29A1, NDFIP1, SSTR2, DLL1, PPP1R9A, TSPAN2, DNAL1, ANKRD30BL, CASK, SNX31, CDO1, PTN, MRPS28, LRRC17,
MIR2278, SSBP3, DNAJC27, DNAJB6, SH3D19, PLS3, SPOCK1, JPH3, RSL24D1, COX8C, ATP6AP1L, UNC5B, RCAN2, ZNF615, HELLS, YPEL5, CHRNE, GCC2, FLNB, GPR143, FLI1, TFAP2A, SEMA3D, SI, HSF2,
TUSC7, PSG6, SLC25A43, SRR, VWA3B, MORF4, LRRC36, PCGEM1, NT5E, KDM2A, ENPP5, MAP3K9, BARX1, BNC2, DPM1, ZNF138, KIF2C, EIF3M, PRSS1, PHF24, MIR34A, DAOA, STT3B, TARBP1, ZFYVE28,
SEMA4F, IQCK, HAUS7, CYSLTR1, IRX3, HCCS, PTGER4, PABIR2, PLEKHG7, CLEC4F, RXFP2, RANBP17, ETV7, PIWIL4, MIR99B, TUBA1C, CLINT1, DMBT1, TMEM74, FRY, FOXQ1, TMEM132C, RPS6KC1, PPIEL

Experiment (factor, PMID, method, cell type, species): RUNX2 22187159 CHIPSEQ PCA HUMAN
